microRNA set: Keap1-Nrf2
Species: Mus musculus
Database: miEAA, miRPathDB WikiPathways mature

microRNAs (3):
mmu-miR-743b-5p, mmu-miR-143-3p, mmu-miR-155-5p
